Organism: Homo sapiens
Source: miEAA, miRWalk GO mature

microRNAs (11):
- hsa-let-7b-5p
- hsa-miR-103a-3p
- hsa-miR-124-3p
- hsa-miR-182-5p
- hsa-miR-192-5p
- hsa-miR-199a-5p
- hsa-miR-215-5p
- hsa-miR-26b-5p
- hsa-miR-34b-5p
- hsa-miR-34c-5p
- hsa-miR-7-5p

microRNA set: GO0016504 peptidase activator activity
